# aromatic L-amino acid decarboxylase deficiency

Organism: Homo sapiens
Source: DISEASES (Jensen lab), knowledge channel; confidence from 1 to 5

An inherited metabolic disorder that is characterized by reduced production of serotonin and dopamine resulting in hypotonia, hypokinesia, ptosis oculogyric crises, and signs of autonomic dysfunction, and has material basis in autosomal recessive inheritance of homozygous or compound heterozygous mutation in the dopa decarboxylase gene (DDC) on chromosome 7p12.

Genes annotated directly (1):
- DDC (dopa decarboxylase): confidence 5, MedlinePlus

Identifier: DOID:0090123
Synonyms: AADCD; AADC deficiency; aromatic amino acid decarboxylase deficiency; DDC deficiency; deficiency of aromatic-L-amino-acid decarboxylase; DOPA decarboxylase deficiency
Parent terms: is a amino acid metabolic disorder
